SOM230
Homo sapiens, DSigDB

Evidence: Therapeutic Target Database

Multitarget (4):
SSTR1, SSTR2, SSTR3, SSTR5

Agonist (4):
- SSTR1 (somatostatin receptor 1)
- SSTR2 (somatostatin receptor 2)
- SSTR3 (somatostatin receptor 3)
- SSTR5 (somatostatin receptor 5)

Drug s (4):
SSTR5, SSTR2, SSTR1, SSTR3
